# positive regulation of cell migration involved in sprouting angiogenesis (GO:0090050)

Organism: Mus musculus
Source: miEAA, GO Annotations indirect mature

microRNAs (53):
mmu-miR-101a-3p, mmu-miR-105, mmu-miR-106a-5p, mmu-miR-124-3p, mmu-miR-126a-3p, mmu-miR-129-5p, mmu-miR-146a-5p, mmu-miR-150-5p, mmu-miR-15a-5p, mmu-miR-16-5p, mmu-miR-17-3p, mmu-miR-17-5p, mmu-miR-1896, mmu-miR-190a-5p, mmu-miR-1946a, mmu-miR-1971, mmu-miR-1981-5p, mmu-miR-200a-3p, mmu-miR-20a-5p, mmu-miR-20b-5p, mmu-miR-212-5p, mmu-miR-223-3p, mmu-miR-24-3p, mmu-miR-26b-5p, mmu-miR-290a-3p,
mmu-miR-292a-3p, mmu-miR-29b-3p, mmu-miR-29c-3p, mmu-miR-3065-5p, mmu-miR-3087-3p, mmu-miR-30e-5p, mmu-miR-3110-5p, mmu-miR-324-3p, mmu-miR-329-3p, mmu-miR-340-5p, mmu-miR-3470b, mmu-miR-362-3p, mmu-miR-362-5p, mmu-miR-381-3p, mmu-miR-451a, mmu-miR-466f-3p, mmu-miR-466i-3p, mmu-miR-467a-5p, mmu-miR-499-5p, mmu-miR-5125, mmu-miR-5127, mmu-miR-5129-5p, mmu-miR-539-3p, mmu-miR-705, mmu-miR-7a-5p,
mmu-miR-7b-5p, mmu-miR-9-5p, mmu-miR-93-5p
